Organism: Xenopus laevis
Source: Gene Ontology annotations
Aspect: molecular function
Evidence codes: IEA electronic annotation

Genes annotated directly (1):
- dhodh.L: enables, IEA

GO term: dihydroorotate dehydrogenase (quinone) activity
(S)-dihydroorotate + a quinone = orotate + a quinol.
Identifier: GO:0106430
Parent terms: is a dihydroorotate dehydrogenase activity; is a oxidoreductase activity, acting on the CH-CH group of donors, quinone or related compound as acceptor
